Phenotype: increased skeletal muscle cell glucose uptake
Species: Mus musculus
Database: Mouse Genome Informatics, Mammalian Phenotype annotations of single-gene genotypes
Description: increased ability of any skeletal muscle cells to take in glucose
Identifier: MP:0031619
Synonyms: enhanced skeletal muscle cell glucose uptake; improved skeletal muscle cell glucose uptake
Parent terms: is a increased muscle cell glucose uptake; is a abnormal skeletal muscle cell glucose uptake

Genes whose perturbation gives this phenotype (12):
- Prkca (protein kinase C, alpha): Prkca<tm1Far>/Prkca<tm1Far> PMID:11923480
- Ank2 (ankyrin 2, brain): Ank2<tm3.1Bnt>/Ank2<tm3.1Bnt> PMID:26168218
- Abcc9 (ATP-binding cassette, sub-family C member 9): Abcc9<tm1Cfb>/Abcc9<tm1Cfb> PMID:11562480
- Prkaa2 (protein kinase, AMP-activated, alpha 2 catalytic subunit): Prkaa2<tm1.1Vio>/Prkaa2<tm1.1Vio> PMID:14573616
- Inpp5k (inositol polyphosphate 5-phosphatase K): Inpp5k<tm1Brd>/Inpp5k<+> PMID:18573875
- Cebpb (CCAAT/enhancer binding protein beta): Cebpb<tm1Vpo>/Cebpb<tm1Vpo> PMID:10747954
- Abhd6 (abhydrolase domain containing 6): Abhd6<tm1a(EUCOMM)Hmgu>/Abhd6<tm1a(EUCOMM)Hmgu> PMID:26997277
- Cbl (Cbl proto-oncogene): Cbl<tm1Ddlb>/Cbl<tm1Ddlb> PMID:15520865
- Txnip (thioredoxin interacting protein): Txnip<tm1.1Road>/Txnip<tm1.1Road> PMID:18322014
- Slc13a5 (solute carrier family 13 (sodium-dependent citrate transporter), member 5): Slc13a5<tm1.2Helf>/Slc13a5<tm1.2Helf> PMID:21803289
- Pik3r1 (phosphoinositide-3-kinase regulatory subunit 1): Pik3r1<tm1Tka>/Pik3r1<tm1Tka> PMID:9988280
- Kcna3 (potassium voltage-gated channel, shaker-related subfamily, member 3): Kcna3<tm1Gvd>/Kcna3<tm1Gvd> PMID:14981264
